Organism: Homo sapiens
Source: Harmonizome dataset HMDB Metabolites of Enzymes
Set type: metabolite
Association: protein-metabolite associations by manual literature curation
Measurement: association by literature curation

Genes (34):
APOA1 APOA4 APOA5 APOB APOC3 APOE CD36 CEL CES1 CETP CPT1A CPT1B CPT2 DGAT1 DGAT2 LIPA LIPC LIPE LIPF LIPG LPL MGLL MOGAT1 MOGAT2 MOGAT3
MTTP P4HB PLB1 PNLIP PNLIPRP1 PNLIPRP2 PNPLA3 PNPLA4 SLC27A1

Gene list: TG(18:1(11Z)/20:5(5Z,8Z,11Z,14Z,17Z)/22:5(4Z,7Z,10Z,13Z,16Z))
Link: http://www.hmdb.ca/metabolites/HMDB49631
